Disease: Glycogen Storage Disease IIIA
Species: Homo sapiens
Database: Rat Genome Database disease ontology annotations
Identifier: DOID:9000150
Synonyms: GSD IIIA
Parent terms: is a glycogen storage disease III
Evidence codes: IAGP association of genotype and phenotype

Genes annotated directly (1):
- AGL (amylo-alpha-1,6-glucosidase and 4-alpha-glucanotransferase): IAGP from ClinVar; IAGP from ClinVar PMID:10655153; IAGP from ClinVar PMID:10982190; 2 more
